Transcription factor: ZNF829 (zinc finger protein 829)
Species: Homo sapiens
Database: ChEA3 tissue library, circulatory
Content: genes co-expressed with the factor in samples of this tissue

Co-expressed genes (300):
ZNF568, ZNF674, FAM227A, THAP6, ZNF383, MCF2L2, MTX3, ZNF527, ZNF891, DNAL1, PTBP2, PIAS2, GABPB2, RNASEH2B, ZNF844, ZNF566, TMEM67, RSPH3, THAP5, CARF, DCUN1D1, ZFP82, TTC39B, CTC-281F24.3, ZNF320,
KIF6, WDR31, SAG, AS3MT, AP4S1, METTL6, ZNF665, PGBD4, KIR3DX1, ZNF793, ZNF826P, GK5, ZNF224, ZNF493, GPLD1, HLA-DQA1, CEP57L1, ZNF652, METTL21A, TCEANC, ZNF382, ZNG1A, NANOG, DMAC2L, ZNF766,
PLEKHA5, ZNF570, KIN, FBXO48, CCDC91, DRC9, PYGO1, FAM221A, ZNF37BP, SLC14A2, SH2D3A, OPRD1, CYP4V2, NPFFR1, MGAT4C, RUFY2, MTHFD2L, CA5B, CASP8, GTPBP10, BROX, CFAP68, KLHL33, PTGR2, RP11-111M22.2,
ZNF345, MDM4, C5AR2, CATSPER2, SPIRE2, RO60, HCAR1, BBIP1, QTMAN, EFCAB6, TOGARAM2, ASB3, POLK, FRRS1L, GTF2IRD2, TRMT10B, DENND2C, SRGAP3, SEC14L5, KLHL28, NAPB, PAPOLG, ZNF736, DPH6, PRDM7,
ERBB3, HYKK, MIA2, TMEM116, ZNF506, INPP5B, ZNF419, ZNF556, LYRM7, ZNF273, CHRNA7, SLC35A3, TYW5, ZNF430, ALG10B, TRMT9B, SLC35E3, RYR3, WHAMMP3, ARIH1, SPPL2A, TCF23, KRABD5, STXBP4, CFAP97D1,
ZNF626, TLCD2, RAB11FIP2, FBXL20, ZNF432, RHD, ZNF850, CYP4F8, SHISAL2A, PIK3C3, GIPR, FOXL2NB, SAR1B, GSAP, MAP3K13, RP11-307A17.2, CCDC30, GPALPP1, ZNF101, GRAMD4P3, PPM1A, SUZ12P1, MMS22L, ZNF611, ZCCHC8,
HYCC2, ZNF713, ZNF788P, AMY2B, CNTLN, EPS15, ZC3H12D, UNC13C, TMEM161B, ZNF546, RC3H1, MRPL42, ZNF234, EEF1AKMT2, CA5A, ADGRF1, ZNF660, ABRAXAS1, EML6, HACE1, ZNF548, NCOA1, GREB1, GDAP2, CYP3A5,
SPIB, SRGAP1, UBE2W, SLC27A5, ATXN3, PIGB, WFDC1, DENND1B, KCNA7, ZNF773, SLC25A16, CTCFL, CCDC66, ZNG1E, CNTNAP2, PDE6A, SLC24A4, FAM76B, TBC1D32, UBXN2A, DNAJC24, MTO1, SCAND2P, LRRC74B, TUBE1,
ZNF431, SDCCAG8, BCLAF3, SPN, NHLRC3, LCLAT1, CSMD3, TNRC6B, ZNF7, BEST1, INO80D, GPM6B, ASPA, CCDC7, RP11-762H8.2, IYD, RSKR, UBXN2B, DCAF16, NAPG, HSPBAP1, TCEANC2, ZNF396, AVIL, DAAM1,
FMR1, CNOT2, UBE3D, STK3, CDKL5, DNAH7, RP11-33B1.1, C3orf70, ZBTB20, GOLM2, ZNF440, C9orf85, ZC2HC1A, ZC3H6, NAALADL2, GANC, CCDC186, FNIP1, GPR85, ATP1B2, ZNF774, RFFL, C16orf54, SCIN, ZNF875,
ZNF667, TLK1, GPR155, PLA2G12A, PLXDC1, ZNF780B, ZKSCAN3, SLC4A5, ERBIN, WDR17, RSRC1, LILRA2, ZNF540, SREK1, ZNF780A, METTL8, RP5-1000K24.2, SEC14L6, SDK2, C4orf36, ADCY2, ARID5B, CEP83, TFDP2, LIN54,
ZNF529, ZNF483, ZBTB25, PTGES3L, TFAP4, SEPTIN14, PGGT1B, PPP2R5C, ETFBKMT, MAPKAPK5, GLB1L3, MYSM1, TIMM23B, DHFR2, TMEM266, SLC30A4, KRR1, KANSL1L, TMEM236, KCNV1, SFXN2, MYCBPAP, HDIP1, C2, DUSP19
